Organism: Homo sapiens
Source: Enrichr library DisGeNET
Set type: genes associated with a disease
Resource: https://www.disgenet.org

Genes (51):
ZIC2, TTK, SACS, ACTB, SLC3A1, S100B, TG, TTR, MME, ACTG1, CASP6, SLC7A9, L2HGDH, CHRNG, SPRED1, CEP83, PAX3, PMP22, FGD1, SNCA, HTT, GH1, IDUA, LRP2, AMN,
STAT3, S100A1, MPEG1, HOXB1, TP63, NR1H2, PRKCSH, ABCA12, DNM2, PAX6, PROC, PDGFRA, CEP290, TP73, CUBN, SEC63, RPS27, TRPS1, NFIA, NKX2-1, LAMA2, COL1A1, CRBN, FKRP, COL1A2,
HOXA1

Set: Congenital neurologic anomalies
